Organism: Mus musculus (genes given as human orthologs)
Source: Harmonizome dataset Allen Brain Atlas Adult Mouse Brain Tissue Gene Expression Profiles
Set type: tissue
Association: gene-tissue associations by differential expression of gene across tissues
Measurement: gene expression by in situ hybridization

High expression (890):
TMEM253, AP3B2, EIF3J, C11orf24, APBA3, GALNTL5, ABHD8, RAP1GAP, COG5, SERAC1, CSGALNACT2, SYCP2, ADH5, LRRC47, CLPTM1, GHRH, CYP2S1, WASHC5, CYS1, PKD2L1, SERINC1, CLUH, MSH3, CCT3, HSPA4L,
NKIRAS1, ATP5MG, DMAC2, SLC35B1, ABCF1, PDZD7, PGAM1, ZNRF4, CST3, MDH1, AARD, GAS2L1, STARD9, MAP3K4, FOXA3, PSMC1, GPX2, ZNF276, PGK1, ALDOA, RAVER1, CNNM2, RAB22A, ARMCX5, EHF,
IDH3B, NSD2, SLC25A10, ALDH5A1, ZNF180, PC, FNDC5, SH2D3C, TAFAZZIN, APOO, FARSA, ATG9B, IFT43, HAGHL, MAST4, SF3B2, WDFY3, CHCHD10, RHOT1, MFSD11, SCAP, GRSF1, MGAT4B, AQP11, NT5C3B,
LIMD1, ZSCAN30, VSIG10, PPTC7, MDGA1, SUDS3, CFLAR, LEMD3, CHRNA1, DSTYK, INO80D, FAN1, AVPR2, YPEL4, SAE1, C4orf51, DMBX1, SSBP3, TRIP11, ISCA2, ATAD3A, ADPRH, IBTK, TSPAN32, COQ9,
RIC3, TYMP, TRAT1, NELFB, BABAM1, PRPF18, DPYSL2, COL11A2, UBE2J1, SDHB, FAM135A, ENPP4, CAPZA3, REL, MKKS, USP20, SDAD1, TOP3B, TRAPPC8, SMIM23, MAP6, ELAPOR2, ATP8B1, ZNF622, RNF217,
NOX3, CYP4F2, MARK1, BEND3, HADHB, LAMB1, MRS2, CS, FBXO33, EVX1, KRT18, PTPRC, EXOC4, NDUFB5, DCAF11, LIG3, FAM81B, RALGPS1, RFXANK, BCDIN3D, PPY, NDUFA3, THOC5, VCPIP1, PSME3IP1,
IL7R, RAB11A, TMTC3, NDUFA5, KIF13B, MAP3K9, ZNF112, ONECUT2, PARG, VWA8, UGCG, RP1, GOT1, AKT1, MCM9, ZNF398, MIX23, MIER1, PCOLCE2, BOLA1, DFFB, ADSS2, EIF4EBP3, TRIM66, HAS3,
SAMD15, ZFP2, STIP1, RBL2, ANKRD34B, LRPPRC, IDUA, JAK3, AGO1, RNF141, FAU, PANX2, APOBR, FRY, DDX59, OCA2, CKAP2L, PBRM1, CEP164, MSH5, CCT5, SACM1L, PHB1, ZNF585A, DSC2,
ABHD2, DDX1, FLYWCH1, TMEM260, NPBWR1, MUL1, EPB41L3, CRAMP1, ANKS3, LY6G5B, AGAP3, PRXL2B, MIMS1, ZFX, UCP3, LAMA1, WDR20, SPTSSA, ZBTB49, GPR160, GARS1, ADSS1, MAP1LC3A, SPMAP2, CLTC,
CAB39, SENP5, SIGLEC8, RLIM, LINGO4, PNMA5, FBXW2, DNAJC27, DRG2, NDST2, SRP68, SOX18, ENO1, CCDC38, SNTG1, UGT1A6, IVD, PRORP, MPHOSPH10, CLCN7, BYSL, KLHL26, USP49, CHURC1, GDAP1L1,
INSR, ITGA2, RNASE2, IGF1, MRPL13, OPA1, GGA3, LAMTOR2, TBC1D15, SLC25A3, NEK9, MRPL35, AICDA, TUBGCP6, UHMK1, FAM227A, FIG4, SDCBP, DOK7, PRKDC, NDUFS3, PLAAT5, TMEM72, AURKAIP1, EIF2B3,
USP40, DGKQ, RAD23A, POLD4, RPL4, PSTK, LIN9, CRIP3, PLBD2, MRPL20, LRRC8C, SCAPER, ZNF704, UGGT1, MFN2, TMEM243, NUDCD1, NXN, SRP19, OR8D4, ABAT, OSBPL7, TTC38, NOX1, ENPP5,
MAP1S, KLC4, LYRM4, TMC4, TAF1B, IPO8, ACAD8, ELAVL1, MAGEE1, SNUPN, PNPO, NDUFA7, LNX1, MAST2, CORO6, MVB12A, ITSN2, UCHL5, RPS17, CEBPG, N4BP3, CFAP97, TFAM, CCDC61, GTPBP3,
BIN3, XRRA1, WDR73, GABPA, RND2, CSRP2, KCP, TMEM61, UBE2D2, FASTK, PDE7A, PPIB, RIDA, LMNA, NDUFB6, ZNF235, RNF14, GKAP1, CLDN23, MBTD1, SUPT3H, NSDHL, MARCHF11, PHF20, TBC1D9,
TLN1, ALDH1A3, TIMM44, MED19, CRYBG2, IGSF23, KLHL32, CYTL1, MCM8, SERPINF1, IFT81, NOL7, PAX4, RNF166, PGCKA1, TRIM32, TMEM192, MFSD12, PPP1R13B, MAP2K7, MINDY1, POU2AF3, LIN52, UQCR11, POLG,
BICD2, TADA2B, TAAR5, NDUFB10, TYW3, AGO3, ARHGEF10L, RTL4, AZGP1, PDCD6, STAM, PRODH2, XKR5, TUBD1, TLCD3B, TLE6, CHRAC1, PNPT1, TOR1AIP1, TTC39A, DNAAF9, MOCS2, TSPYL4, TM9SF4, GFRAL,
ANKRD34A, CA5A, LAMTOR1, KLHDC9, SCN1A, OGDH, FBXO3, ABCC8, TC2N, MICB, BIVM, FSCN3, SIRAL2, PSMD1, RNF222, BLVRA, PLEKHM2, NDUFAF7, ELOVL7, DNM1L, BBOF1, ZNF106, NAP1L3, NFE2L1, YJU2B,
SPARCL1, ACBD5, TBATA, CDC26, PHYKPL, RPL28, FAM229B, PMEPA1, PLAC8, TSHB, NDC1, SYT4, AQP1, DIP2C, SNX32, SH3TC1, NUDT22, CATSPER2, RAB29, COXFA4, RPE65, CABP7, KIFC3, ZNF827, ELAVL3,
BLOC1S1, SLC39A13, AGPAT3, CCDC138, PNPLA5, PLEKHN1, NACC1, APOL2, ESRRB, BRCC3, PBLD, TIMM22, BNIP3L, ZKSCAN5, CTSV, KLHDC8A, CCNO, CISD1, IPO4, MISO1, IGF2R, DNAJA2, SRSF9, SNRPD3, UTP3,
ZUP1, CCDC97, TRIM37, MRTO4, OLIG3, MAPK10, DCAF8, PPA1, GFRA3, RABEP1, METTL15, CYP7A1, TRPM7, BCL2L14, TRAP1, PCYT1A, HACD1, FMO4, MRPL9, CPAP, FGD4, CLEC4F, PTAFR, ACAD9, KLHL12,
C1QB, HSPD1, EIF3H, GABPB1, KDM4D, P2RX5, SEC23A, PCDHGA3, GAB1, WRAP53, DTNBP1, GADD45GIP1, MCOLN1, ASB14, ALDH2, KLHL38, PRPF40B, FBXO9, BDP1, ANXA10, ABHD10, SMARCC2, PRKAA1, RHAG, RASSF6,
TJP3, ERAL1, IZUMO1R, MOV10L1, HFE, RECQL4, PLEKHA8, CGNL1, PDHX, VCAM1, TMEM184C, ZNF251, RANBP3, ZFP30, RABAC1, EPGN, EXOC6B, SLC35B3, SLC25A11, TSTD1, SPATA20, NPC2, CDC50B, DDX31, FAM53C,
SOX13, PCDHB1, TP53INP2, PIGX, NHS, LDHD, COG7, KCNJ11, ZBTB4, CDC25B, OGDHL, NDUFV2, GAL3ST2, KRT222, PRMT9, HK1, EPS15L1, MCF2, RIT2, TSPAN12, SYF2, IQCH, EGFL8, PRDM10, LIPT2,
DISP1, KIF17, RNF6, LTA4H, COA4, PIK3CA, ATP5PD, HMX1, SHE, QNG1, GAN, DUS2, NDUFB8, DECR2, IRGQ, MRGPRG, ZNF142, IPMK, CLEC4D, MIP, KRT75, EHD4, LCN9, SLC35D2, NOM1,
CPEB2, DHX35, SSNA1, CGAS, KPLCE, DHX29, INKA1, DDX47, FAM170A, MREG, CLDN1, MAB21L2, PIP5KL1, CUL3, SNAP29, TXLNG, HDDC3, TRAPPC11, PCDHB16, MOCOS, ABTB1, FAM185A, SNORC, RASSF4, EVA1B,
PYGO1, PRDM5, HERPUD1, ZNF341, SLC9A7, GEM, FASTKD2, TMEM225, PLCL1, INHBA, UQCR10, LDAH, PPCS, ESD, BMS1, MARS1, SMG1, ARFGEF2, ATL3, HDGFL2, KIF9, TMEM237, WNT8A, FMC1, TGFB2,
POLH, DDX52, PDPN, ENDOG, SLC12A6, P3H2, TYSND1, STX18, KDM2A, PDGFRB, GNS, ADGRG4, PEMT, ELF4, PRSS36, PPP2R3C, ERMARD, THUMPD2, TUFM, ZFP69, SNN, TPPP2, ZNF786, ZFYVE16, DDRGK1,
ACE, CRISP1, MIER3, CLK2, SPOCK2, SLC18A1, OTC, TMEM89, HELQ, ZNF648, POM121L2, NKAIN1, VPS35L, DDX25, TNN, PNMA3, BLOC1S5, EMC10, GREB1L, KPNA6, SLC16A6, CDR2L, CYCS, TTBK1, DENND4B,
STARD10, METTL9, TBL1XR1, NOXRED1, BPIFB1, CCDC8, HEPACAM2, TFRC, AMER1, ACP6, LYPLA1, ST6GALNAC4, MICU3, MON1A, TRIM8, CCDC90B, MROH9, ITPR2, RAG2, TRPM5, CBFA2T2, ZNF559-ZNF177, KLK14, MORF4L1, WFIKKN1,
IFNG, GATA1, MAEL, PKNOX1, SEMA3B, KRT73, ACBD7, PRDM2, AIFM2, GNPDA2, USP39, LRP3, CEP162, ACACA, AIFM1, MROH1, LY9, DDX3X, GAS6, LNPK, ACAD11, DTX3L, TMX2, DSCC1, HAPLN2,
BBS2, TMEM255B, DCUN1D1, IGFBP2, PITPNM3, ATP5MC3, EOGT, EMX2, CSNK1G2, FAM124B, TAPT1, NSMAF, GEMIN7, ARHGAP12, SLC9D1, OAT, NCAPH2, TTC34, CASTOR2, CAT, TMCO1, EMP2, OR10Q1, MAP2K3, FBXO41,
SPSB1, SYN3, NFATC3, MAD1L1, SFMBT1, FLT3LG, TMEM250, PPCDC, SIAE, MS4A5, MINAR1, ABCC2, SMARCA5, ADAM20, DDX21, KCTD8, BATF, AUH, SLC22A23, RMND5A, TPT1, CEPT1, PEX11B, NR1H2, LOC100505478,
SPAG4, SCPEP1, VEPH1, DMTF1, ERLIN2, NPHP3, SNAP23, SOAT2, REM1, RNF41, DES, KL, MIB2, C10orf88, CCNH, GUCY1A2, RHOQ, GLRA2, TMEM39A, LRRC8A, DARS2, SALL3, COPS7A, WSB1, XIRP1,
MEA1, CLDN2, POLR3K, SNAPC2, IFNK, DNA2, SLC39A9, SACK1D, KLF6, PDCD2, AOPEP, HSPA5, TRPV1, NIPBL, PYGM, RILP, ZNF397, LETM1, ADAMTS16, BCORL1, CCDC78, MCRIP1, COPS6, ODR4, TMEM52B,
ZNF750, LPIN1, SAMM50, RGN, OR51I2, MID1, GORASP2, SMAD1, ATG2B, TMEM176B, SMG6, ZNF687, MRPL17, DVL3, MAP4K5, BORCS8, FRS3, ZNF790, ATOSB, PLEKHM1, DACH2, CLEC14A, DNHD1, GTF2E1, GREM2,
GLRX3, CANX, GALNT1, UAP1L1, PRAM1, TFAP2C, HMX3, CLASP1, RNF212, CELSR1, CANT1, TAF7L, KIDINS220, CSTB, PIK3R3

Low expression (533):
TMEM144, ZNF608, SMC5, RNPC3, LAP3, UTP4, TRAF1, PRMT2IP, MICAL1, SPINDOC, PRKAG2, POLR3H, ZNF22, TTC8, NATD1, EPN2, TLCD4, PLA2G15, BTBD3, CBX2, HIGD1C, C1orf56, NXNL1, EDARADD, F2RL1,
HHIPL2, PCSK5, EXTL3, ERLEC1, SOBP, CHST4, INF2, NCAPH, MMP1, MFAP2, IL2RB, CZIB, TSLIG2, GUCD1, NAA15, GET4, CCDC59, FRMD6, PAN3, SLC25A41, OR10S1, UBTF, C5orf52, MAJIN, PLPPR5,
ISY1-RAB43, RAD54B, ARF4, RHEBL1, CDKL5, ATXN1, CCSAP, ERBB2, DIABLO, ARHGDIA, IL12A, LHX2, MAIP1, ADRA2C, TSPAN14, GARIN5B, TIMMDC1, NCAN, TGM4, HTRA3, AREG, TMEM11, MGAT1, RETREG1, RASL10A,
AADAT, FAM32A, RRP9, ZSWIM1, TMEM213, PCDHB3, XRCC4, MRI1, CSTPP1, PLEKHF1, B3GALNT1, CCR5, ABTB2, PPP2R2C, RPS6KB1, MED25, BPTF, DUOXA1, BTG3, TBPL1, RBPJL, CTPS2, SERPINA1, BRINP1, CD5,
DHX33, ILKAP, ICOS, PHTF2, NOPCHAP1, CIDEC, XPO1, DDAH1, LRRC56, AGXT, NOX4, GALNT18, DHRS11, LSM11, CAMK2B, POP4, ST8SIA2, TMEM121B, GPR156, ITGB7, OSBPL10, BORCS6, MTERF4, TEP1, ITGAL,
SNU13, ORMDL3, EBI3, CDHR5, ZNF282, BKGD, CENPT, POLE2, COL7A1, SYTL4, TNFAIP6, P2RX7, SLC41A1, SLC35D3, DNASE1L3, TOMM6, TCEAL7, IL18R1, E2F1, THAP1, APPBP2, POLR2H, CYRIA, ETV5, LRRC26,
PLEKHO2, KLK5, SLITRK5, SP110, HTRA4, SHISA5, PLA2G3, FGF9, DDIT4, PPP1R7, CORO1A, CNGA2, EYA3, ZC3H3, PSMG3, SPRY4, SIRPB1, LOXL4, HOXD4, BRD3, MPP3, MACC1, HBS1L, SH3TC2, MAN1C1,
SBSN, ANKRD53, WIPF2, RBSN, ADGRB3, VSIR, CYB5D2, ADAM2, CDCA5, ETV4, MYOZ1, IFRD1, GIN1, KCNH5, GNAO1, RCC1, NR4A1, GPR152, SSTR4, ETV2, KLHL10, LDB2, SBNO1, PDIA5, PROZ,
NETO2, PRR23A, FOXS1, NAT14, CDK7, PITX2, CCDC77, BTG2, GAS7, CDX1, MGME1, PDK1, HSD17B4, MPIG6B, SMC4, ATP6V0A2, SI, DOK3, METAP2, MORC1, PRSS23, SDS, TMEM100, SPATA32, AGFG1,
ESRP1, CELF3, TASOR, PRKCA, NUP107, PAX3, KCTD13, SLC43A3, SLC35F1, PUM1, FAM89A, MTG2, STN1, SLC30A1, CPT1B, FBXO48, SPTLC1, KRAS, KCNMB4, SCAMP2, BIK, TNFRSF25, FNDC7, CA4, PRSS16,
SPATA2L, TOR4A, MEI4, EVA1C, C5orf47, FAAP20, NEMP1, THBD, C3orf70, FAM110A, GNAI1, BTBD2, GABRA5, GET3, SCN5A, CCNC, INTS13, SGCA, SLC3A1, ARB2A, KITLG, MCOLN2, ARHGAP17, EAF2, N4BP2L2,
DCLRE1B, NUP88, FGG, PHAF1, ABCA3, RAB11FIP4, H2BC18, SCN3A, GDF6, FGL2, GPS2, MEF2D, PPP1R9B, HIVEP3, MDFI, SIL1, EIF3B, RTP4, CHRNG, TRIM68, SLC22A3, ADAM12, GABRB2, HMG20A, EPHA6,
SUGP2, ZDHHC4, HTRA1, HS3ST1, UNC45A, ASIC2, HES5, DPYS, LIPG, AGPAT5, RSL24D1, PCDHGB3, PIERCE2, LRRC40, PHF23, SLTM, FAM20A, PRRT4, DHX32, NUP58, GUCY2C, C14orf39, POLE, MRPL38, LUZP2,
FOXO1, FAM171B, SYT7, SERPINA10, UQCC4, CCDC9, ACTL9, CCDC169, PAPSS1, DDX39B, GTF2E2, YJU2, EFNA1, KCNS2, BHLHA9, KCNQ3, TRAPPC2L, SMTNL1, MMP14, EEPD1, AVP, RAMP3, GTF2F2, OR52B2, SAA2-SAA4,
PCDHGB5, FKBP1A, C19orf25, AADAC, CRTC1, NADK, NME3, FNBP4, CNGA1, RPL21, SSC5D, NECAP2, DAB1, B4GALT6, CDC42EP1, GPR150, DERL1, CD70, PIWIL1, STK32C, RFX7, DGKH, SCN11A, INO80, FGD6,
MED26, EFNA5, KIF4A, RPL10, INPP1, NFU1, AP4E1, PCNX1, LCN12, TENM4, MRPL36, CFAP119, ARHGEF6, ZBTB35, NANS, RGMB, SEC61A1, ANKRD23, C11orf86, USP30, SORCS2, TAS1R1, AGPAT1, FXN, ZPR1,
RIPK1, FCGR2A, ARID4A, OPN4, NUMB, KDELR1, UBE2I, CPSF3, UNG, HOGA1, VAX1, PHF12, B3GNT3, KLK12, CCAR1, SIKE1, SSRP1, NABP2, TMEM39B, INHA, CCR3, MATCAP1, RASSF9, ANTXR2, SGCD,
DCAF12, DOCK2, TCP1, PLXNA2, SPINT1, TRDN, TIMM17B, BORCS7, ZNF638, ACOT12, USP6NL, GUSB, EFCAB7, APOBEC3B, DDOST, SLC30A4, RBM8A, DALRD3, SGCE, RFC3, ZNF281, C6orf15, PRKAR2B, CDC42SE1, GDPGP1,
TBC1D10A, PROC, MED30, LHFPL4, HEBP1, HIKESHI, SERTAD2, PSMD11, TMEM64, SP6, HOXC8, SMARCD1, REEP2, RSRC1, BOP1, SERBP1, HEPACAM, TNFRSF11A, THAP12, LRRC42, ZDHHC6, GPR155, MTOR, OSBPL6, SOCS6,
CR1L, ZC3H10, CENPE, NMI, MCM5, RPE, RNASE10, LECT2, NTMT1, RGS16, HORMAD2, FGFR4, PHKG1, COA5, ITGAM, MAT2A, ZFP36, ENAM, DNASE2B, RPAP2, GNAQ, NFKB1, ARHGEF18, IL23A, TNFRSF11B,
CEP290, SLC6A6, IL16, NOP16, CFAP410, METRNL, BLK, CENPB, ATF7IP, ST6GALNAC1, RGR, TIA1, WFS1, ARG1, CEBPD, PTH2R, ARMCX2, XKR4, FBXO46, ACTR2, CDK4, TMEM116, PDE8B, KIF2C, MAGEH1,
ILF2, SPPL3, FOXH1, PPP1R16B, TIMD4, LILRA5, GPR39, THOC2

Gene list: periventricular stratum of r5Tr
